# positive regulation of protein localization to Cajal body

Organism: Xenopus tropicalis
Source: Gene Ontology annotations
Aspect: biological process
Evidence codes: ISS sequence or structural similarity

Any process that activates or increases the frequency, rate or extent of protein localization to Cajal body.

Genes annotated directly (1):
- larp7 (La ribonucleoprotein domain family member 7): acts upstream of or within, ISS

Identifier: GO:1904871
Synonyms: positive regulation of protein localisation in Cajal body; positive regulation of protein localisation to Cajal body; positive regulation of protein localization in Cajal body; up regulation of protein localisation in Cajal body; up regulation of protein localisation to Cajal body; up regulation of protein localization in Cajal body
Parent terms: is a positive regulation of protein localization to nucleus; is a regulation of protein localization to Cajal body
Regulates: positively regulates protein localization to Cajal body
